Gene list: protein targeting to membrane (GO:0006612)
Species: Danio rerio
Database: FishEnrichr library GO Biological Process 2018
Set type: genes annotated to a Gene Ontology biological process

Genes (35):
- zdhhc15b (zDHHC palmitoyltransferase 15b)
- zdhhc6 (zDHHC palmitoyltransferase 6)
- sgtb (small glutamine rich tetratricopeptide repeat co-chaperone beta)
- sec61a1b (SEC61 translocon subunit alpha 1b)
- zdhhc20a (zDHHC palmitoyltransferase 20a)
- exoc4 (exocyst complex component 4)
- zdhhc12a (zDHHC palmitoyltransferase 12a)
- golga7bb (golgin A7 family, member Bb)
- golga7ba (golgin A7 family, member Ba)
- zdhhc9 (zDHHC palmitoyltransferase 9)
- zdhhc20b (zDHHC palmitoyltransferase 20b)
- zdhhc22 (zDHHC palmitoyltransferase 22)
- zdhhc23a (zDHHC palmitoyltransferase 23a)
- zdhhc18b (zDHHC palmitoyltransferase 18b)
- zdhhc12b (zDHHC palmitoyltransferase 12b)
- zdhhc24 (zDHHC palmitoyltransferase 24)
- zdhhc2 (zDHHC palmitoyltransferase 2)
- atg4a (autophagy related 4A, cysteine peptidase)
- zdhhc21 (zDHHC palmitoyltransferase 21)
- atg4b (autophagy related 4B, cysteine peptidase)
- zdhhc3a (zDHHC palmitoyltransferase 3a)
- zdhhc4 (zDHHC palmitoyltransferase 4)
- zdhhc23b (zDHHC palmitoyltransferase 23b)
- get3 (guided entry of tail-anchored proteins factor 3, ATPase)
- sec63 (SEC63 homolog, protein translocation regulator)
- zdhhc1 (zDHHC palmitoyltransferase 1)
- golga7 (golgin A7)
- zdhhc14 (zDHHC palmitoyltransferase 14)
- zdhhc15a (zDHHC palmitoyltransferase 15a)
- zdhhc7 (zDHHC palmitoyltransferase 7)
- zdhhc3b (zDHHC palmitoyltransferase 3b)
- sec61a1a (SEC61 translocon subunit alpha 1a)
- nherf1a (NHERF family PDZ scaffold protein 1a)
- zgc:77880 (zgc:77880)
- arl6ip1 (ARL6 interacting reticulophagy regulator 1)
